Gene list: negative regulation of bmp signaling pathway
Species: Homo sapiens
Database: Harmonizome dataset GO Biological Process Annotations 2015
Description: Any process that stops, prevents, or reduces the frequency, rate or extent of the BMP signaling pathway. (Gene Ontology, GO_0030514)
Link: http://amigo.geneontology.org/amigo/term/GO:0030514
Set type: biological process

Genes (40):
- VWC2 (von Willebrand factor C domain containing 2)
- GDF3 (growth differentiation factor 3)
- SMAD7 (SMAD family member 7)
- CHRD (chordin)
- FZD1 (frizzled class receptor 1)
- TCF7L2 (transcription factor 7 like 2)
- SPART (spartin)
- HIPK2 (homeodomain interacting protein kinase 2)
- TRIM33 (tripartite motif containing 33)
- LEMD3 (LEM domain containing 3)
- FSTL3 (follistatin like 3)
- WNT5A (Wnt family member 5A)
- SOSTDC1 (sclerostin domain containing 1)
- HTRA3 (HtrA serine peptidase 3)
- TWSG1 (twisted gastrulation BMP signaling modulator 1)
- HTRA1 (HtrA serine peptidase 1)
- CER1 (cerberus 1, DAN family BMP antagonist)
- TOB1 (transducer of ERBB2, 1)
- VWC2L (von Willebrand factor C domain containing 2 like)
- SMURF1 (SMAD specific E3 ubiquitin protein ligase 1)
- TMPRSS6 (transmembrane serine protease 6)
- SOST (sclerostin)
- BMPER (BMP binding endothelial regulator)
- NANOG (Nanog homeobox)
- NOG (noggin)
- DAND5 (DAN domain BMP antagonist family member 5)
- ABL1 (ABL proto-oncogene 1, non-receptor tyrosine kinase)
- SKI (SKI proto-oncogene)
- GREM2 (gremlin 2, DAN family BMP antagonist)
- SFRP1 (secreted frizzled related protein 1)
- SKOR1 (SKI family transcriptional corepressor 1)
- FBN1 (fibrillin 1)
- SFRP2 (secreted frizzled related protein 2)
- NOTCH1 (notch receptor 1)
- SMAD6 (SMAD family member 6)
- WNT1 (Wnt family member 1)
- DKK1 (dickkopf Wnt signaling pathway inhibitor 1)
- CHRDL2 (chordin like 2)
- CHRDL1 (chordin like 1)
- GREM1 (gremlin 1, DAN family BMP antagonist)
